Compound: L-703717
Species: Homo sapiens
Database: Probes & Drugs

Targets (7):
- GRIN1 (glutamate ionotropic receptor NMDA type subunit 1): biochemical pActivity 8.35
- GRIN2A (glutamate ionotropic receptor NMDA type subunit 2A): biochemical pActivity 8.32
- GRIN2B (glutamate ionotropic receptor NMDA type subunit 2B): biochemical pActivity 8.32
- GRIN2C (glutamate ionotropic receptor NMDA type subunit 2C): biochemical pActivity 8.32
- GRIN2D (glutamate ionotropic receptor NMDA type subunit 2D): biochemical pActivity 8.32
- GRIN3A (glutamate ionotropic receptor NMDA type subunit 3A): biochemical pActivity 8.32
- GRIN3B (glutamate ionotropic receptor NMDA type subunit 3B): biochemical pActivity 8.32
